V2L.papp
Caenorhabditis elegans, Alliance of Genome Resources curated wild-type expression

post-embryonic cell of pedigree V2L.papp

Identifier: WBbt:0007407
Parent terms: is a post-embryonic cell

Genes expressed here (1):
- lin-42 (PAS domain-containing protein;Period protein homolog lin-42): (Nematoda Life Stage, in situ reporter) PMID:10550049
